Organism: Homo sapiens
Source: Harmonizome dataset GO Biological Process Annotations
Set type: biological process
Association: gene-biological process associations from curated gene annotations
Measurement: association by literature curation

Genes (248):
AACS, AANAT, ABCA1, ABL1, ACOD1, ACVR1, ADCY6, ADCYAP1, ADIPOQ, AGTR2, AIF1, AKAP6, AKAP9, AKR1C3, AKT1, ALPL, ANKRD1, ANXA1, AOC1, APEX1, APLP1, APOE, AQP1, AQP4, AQP8,
AQP9, ARG1, ASS1, ATP1A1, ATP1A2, ATP1A3, ATP2B4, AXIN1, AXIN2, BAD, BCAS3, BDNF, BGLAP, BLM, BMP2, BRCA1, BTRC, CASP8, CASP9, CASQ2, CCDC62, CCL2, CCL3, CCL5, CCNB1,
CDH1, CDKN1B, CEBPA, CFTR, CGAS, CHEK1, COL1A1, CPS1, CRH, CRHBP, CTNNA1, CTNNB1, CYBA, CYP11A1, CYP1A1, CYP1B1, CYP7A1, DIAPH1, DMTN, DRD1, DRD5, DYNAP, EDN1, EGFR, EGR1,
EGR2, EGR3, EGR4, ELK1, ESR1, FBXO32, FECH, FLT3, FOXF1, GABRA1, GABRB1, GABRB2, GABRB3, GABRG2, GLI2, GNB1, GNG2, GPD1, GPER1, GPLD1, GSK3A, GSTM2, H2AZ1, HCN1, HCN2,
HCN3, HCN4, HEY1, HMGCS1, HRH1, HSP90AB1, HSP90B1, IFIT1, IFNB1, IGFBP5, IL10, IL15, IL18, IL1B, IL1RN, IL6, INHBA, INPP5K, IRF3, ISL1, ITGA6, ITGB1, ITPR2, JUP, KAT5,
KCNE1, KCNJ11, KCNQ1, KLF2, KLF4, KLF5, KLF9, LGALS1, LRP6, LRP8, LRRK2, MAVS, MDM2, MED1, MEF2C, MGARP, MGMT, MLC1, MSR1, MSTN, MSX1, MSX2, MUL1, MYDGF, MYOD1,
MYOG, NFKB1, NKX3-1, NOD2, NOX4, NPC1, NR1H4, NR3C1, NTRK1, OCSTAMP, OPRM1, OSBPL7, P2RX4, P2RY11, PDE2A, PDE3A, PDE4B, PDE4D, PDGFB, PDXP, PELP1, PLA2G4F, PLAT, PPARG, PPP1R9B,
PRKACA, PRKN, PTCH1, PTGS2, RAD51, RAE1, RALB, RAMP3, RAP1A, RAP1B, RAPGEF1, RAPGEF2, RAPGEF3, RARA, RELA, REST, RORA, RORC, RUVBL2, RYR1, RYR2, RYR3, SERPINB9, SERPINF1, SFRP1,
SIRT2, SLC16A1, SLC26A3, SLC26A6, SLC34A1, SLC5A5, SLC6A4, SLC8A1, SLC8A3, SLC9A1, SMAD5, SMAD9, SMO, SMYD3, SNCA, SOD1, SPIDR, SRC, SSH1, SSTR1, SSTR2, SSTR3, SSTR4, SSTR5, STAR,
STC1, STING1, TFAP4, TGFB1, TH, TIPARP, TLR3, TMF1, TNC, TNF, TNFRSF1A, TRIM24, TRIM63, TRPV1, UBE2L3, UCN2, UGT1A1, UGT3A2, URI1, WBP2, WNT10B, WT1, ZNF703

Gene set: cellular response to organic cyclic compound
Any process that results in a change in state or activity of a cell (in terms of movement, secretion, enzyme production, gene expression, etc.) as a result of an organic cyclic compound stimulus. (Gene Ontology, GO_0071407)
Link: http://amigo.geneontology.org/amigo/term/GO:0071407
